regulation of chemokine-mediated signaling pathway
Homo sapiens, Harmonizome dataset GO Biological Process Annotations 2023

Any process that modulates the rate, frequency or extent of the series of molecular events generated as a consequence of a chemokine binding to a cell surface receptor. (Gene Ontology, GO_0070099)

Link: http://amigo.geneontology.org/amigo/term/GO_0070099
Set type: biological process
Association: gene-biological process associations from curated gene annotations
Measurement: association by literature curation

Genes (8):
EDN1, HIF1A, PADI2, RNF113A, ROBO1, SH2B3, SLIT1, SLIT2
